Organism: Homo sapiens
Source: ChEA3 tissue library, circulatory
Content: genes co-expressed with the factor in samples of this tissue

Co-expressed genes (300):
ATXN2L, KHSRP, MBD6, ZNF384, HNRNPUL1, MARK2, CCDC97, CNOT3, SETD1A, FAM222B, CHERP, REXO1, PRR12, ATN1, GIT1, SAP130, POM121, MON1B, PRRC2A, PTPN23, LARP1, INTS15, BAZ2A, UBQLN4, BAG6,
SF3A1, CPSF7, PRKD2, CASC3, HOXA4, GSK3A, PROSER1, CSK, HCFC1, SELENON, RNF44, SF1, PRCC, ZNF618, PCGF2, PCBP2, FKBP1A, DENND4B, ELF4, SMARCD1, CMIP, ERF, KMT2B, PXN, GATA2,
PRR14, FOXP4, CIZ1, SYMPK, GLYR1, ANKHD1-EIF4EBP3, SF3A2, ZBED3, PTBP1, ZC3H4, HOXA7, RAVER1, PRMT2IP, SOX7, TMEM201, LDLRAD3, PITPNA, TAF4, CRTC2, UBAP2L, RANBP10, NUP62, TMEM109, DLGAP4, DAP,
ARHGAP17, SZRD1, ARHGAP23, STRN4, NPRL3, ZNF512B, CTDNEP1, POM121C, NCOA5, TCF3, SETD1B, BRD2, PCBP1, RELA, CIC, ZC3H3, TTYH3, PYGO2, REPIN1, FOXRED2, GNAS, MAML1, TBC1D13, CDK11B, ZCCHC3,
DCAF7, ZC3H18, ESAM, NHSL3, IGF2BP1, FIZ1, PRPF19, HOXA1, MEN1, CCNJL, BRD3, C20orf96, ZNF142, RIPOR1, NOL4L, TERF2, TSPAN14, GGA3, WASF2, SP2, ZMIZ2, MYD88, MARCKSL1, TAF1C, PELP1,
B4GALT5, FBRS, BRPF3, C1orf226, ORAI1, CS, MBOAT7, DMTN, FBRSL1, PPP6R1, BICRA, SOX12, CSNK1D, PTMS, ILF3, PPT2, RAB11B, MANSC1, VARS2, TGFB1, ASAP1, PHACTR4, MEX3A, RAPGEF1, NAA60,
COASY, RP11-384K6.6, ELAVL1, AC255361.1, SH2B3, LRCH4, SCAMP4, ACIN1, BAHD1, CARM1, SLC45A3, PEAR1, ENTREP3, RCC2, MIDN, RNF10, PBX2, FBXO10, SLC35A4, VANGL1, CASKIN2, CLPTM1, ZNF628, PATZ1, SLC9A1,
NDOR1, SRCAP, GNB1, SMPD4, NECTIN1, PNMA1, RHOJ, CABLES2, CENPBD1P, TTLL4, MED24, HOXD4, MDC1, MGRN1, GRK2, GTF2H4, UBE2Q1, CHTF8, GRB2, DCAF15, DGKZ, MLXIP, HDAC7, RNPEPL1, MAP3K11,
FBXL7, NAA40, HMGA1, LATS2, SMARCA4, TRIM5, EPHA2, SMARCB1, C6orf136, MDK, FGD1, NUP214, PAK4, HOXA9, DUSP7, DAB2IP, ARHGEF15, MED15, PCNX3, WIZ, SMG7, DNAAF5, SRP68, ATP6AP1, MVB12B,
GLI3, ZSWIM9, CLCN7, NR2F2, DEDD, REEP4, APP, HSF1, RAB1B, ZNF598, CNP, SPATA2, DTNBP1, ZNF362, CLASRP, MOV10, CNOT11, CASP2, RNPS1, YWHAE, RAPGEFL1, ANKRD13B, SLC19A1, COL18A1, NRROS,
CRAMP1, FAM171A1, DHX33, RPIA, ARL2BP, ELK3, HOXA10, HOXA3, SHKBP1, PHF8, MSTO2P, RP11-2C24.9, TRIM25, BAX, USP21, VPS37B, FOXK2, NKIRAS2, GIGYF1, TGM2, TBC1D10B, HOXB3, NFATC1, RPL28, HOXB9,
U2AF2, HSPG2, PRRC2B, ZDHHC18, ULK1, ACTMAP, RFX1, MLLT1, NECTIN2, STAU1, RAI1, DBNDD1, SAMD10, BRD4, HOXB4, WDTC1, TSC2, CPSF1, MAP2K7, NAPA, MTSS2, RARA, ARAP3, ENG, PRXL2B

Transcription factor: PLAGL2 (PLAG1 like zinc finger 2)
